PMC6614686 F5
Homo sapiens, Enrichr library PFOCR Pathways 2023

Study: PMC6614686
Set type: genes read from a pathway figure of a published paper
Resource: https://pfocr.wikipathways.org/

Genes (48):
ACE, AKT1, AKT2, ARAF, ATM, BRAF, BRCA1, CBL, CCND1, CCND2, CDK6, CDKN1A, CDKN1B, CDKN2B, EGFR, EP300, ERBB2, ERRFI1, FGFR2, FOXO4, GAB1, GRB2, HRAS, IGF1R, IRS1,
KRAS, LPA, MAP2K2, MAP2K3, MAP2K4, MAP2K7, MET, NF1, NRAS, PLCG1, PLCG2, PRKCA, PRKCD, PRKCH, PRKCI, PRKCZ, PTEN, RB1, SPRY2, SRC, TP53, TSC1, TSC2
